# cardiolipin binding

Organism: Saccharomyces cerevisiae S288C
Source: Gene Ontology annotations
Aspect: molecular function
Evidence codes: IDA direct assay; IMP mutant phenotype

Binding to cardiolipin.

Genes annotated directly (4):
- CYC1 (cytochrome c isoform 1): enables, IDA PMID:30182710
- MGM1 (dynamin-related GTPase MGM1): enables, IDA PMID:19236101; IDA PMID:19752025; IDA PMID:32041880
- MRS2 (Mrs2p): enables, IDA PMID:37721533
- PET9 (ADP/ATP carrier protein PET9): enables, IMP PMID:38839991

Identifier: GO:1901612
Parent terms: is a phosphatidylglycerol binding
